Organism: Schizosaccharomyces pombe
Source: PomBase single-locus phenotype annotations

Genes whose perturbation gives this phenotype (2):
- trm401 (tRNA (cytosine-5-)-methyltransferase): trm401delta (deletion, Other) PMID:30646830
- trm402 (tRNA (cytosine-5-)-methyltransferase): trm402delta (deletion, Other) PMID:30646830

Further genes annotated to more specific terms (8):
pmt1, qtr1, sla1, trm1, trm7, trm732, trm734, trm8

Phenotype: abnormal tRNA methylation
A cellular process phenotype observed in the vegetative growth phase of the life cycle in which tRNA methylation, the posttranscriptional addition of methyl groups to specific residues in a tRNA molecule, is abnormal.
Identifier: FYPO:0001766
Synonyms: abnormal tRNA methylation during vegetative growth
Parent terms: is a abnormal tRNA modification
Child terms with annotated genes: abolished tRNA-Asp C38 methylation (2); increased tRNA-Asp C38 methylation (2); abolished tRNA guanosine N2,N2-dimethylation (1); abolished tRNA cytosine 2'-O-methylation (3); abolished tRNA guanosine 2'-O-methylation (1); increased tRNA guanosine 1-methylation (3); decreased tRNA guanosine 7-methylation (2); decreased tRNA guanosine N2-methylation (2); abolished tRNA guanosine 7-methylation (1); increased tRNA guanosine N2,N2-dimethylation (1)
